catechol 1,2-dioxygenase activity
Candida tropicalis MYA-3404, Gene Ontology annotations

Catalysis of the reaction: catechol + O2 = cis,cis-muconate.

Identifier: GO:0018576
Parent terms: is a oxidoreductase activity, acting on single donors with incorporation of molecular oxygen, incorporation of two atoms of oxygen
Aspect: molecular function
Evidence codes: IEA electronic annotation

Genes annotated directly (2):
- CTRG_00171 (uncharacterized protein): enables, IEA
- CTRG_01732 (uncharacterized protein): enables, IEA
